Relations of Homo sapiens PRF1 in curated interaction databases, through Pathway Commons

PRF1 interacts with ADAM30 (BioGRID) [PMID 33961781]; ASIC4 (BioGRID) [PMID 33961781]; BRICD5 (BioGRID) [PMID 33961781]; BTF3 (BioGRID) [PMID 33644029]; BTNL2 (BioGRID) [PMID 33961781]; C1orf54 (BioGRID) [PMID 33961781]; CA6 (BioGRID) [PMID 33961781]; CALR (BioGRID/HPRD) [PMID 9671507]; CD1A (BioGRID) [PMID 33961781]; CLEC2B (BioGRID) [PMID 33961781]; CRISP2 (BioGRID) [PMID 33961781]; CST11 (BioGRID) [PMID 33961781]; CYSRT1 (IntAct/BioGRID) [PMID 32296183]; DDX24 (IntAct/HPRD) [PMID 16169070]; DNAJB9 (BioGRID) [PMID 33961781]; ECEL1 (BioGRID) [PMID 33961781]; ELSPBP1 (BioGRID) [PMID 33961781]; FBXO6 (BioGRID) [PMID 22268729]; GGH (BioGRID) [PMID 33961781]; GZMB (IntAct/HPRD) [PMID 8770355, 11911826]; HLA-DRA (BioGRID) [PMID 33961781]; HLA-DRB1 (BioGRID) [PMID 33961781]; HLA-E (BioGRID) [PMID 33961781]; HLA-G (BioGRID) [PMID 33961781]; IDS (BioGRID) [PMID 33961781].
PRF1 interacts with KLK15 (BioGRID) [PMID 33961781]; KLRD1 (BioGRID) [PMID 33961781]; KRT31 (IntAct/BioGRID) [PMID 25416956, 32296183]; LDLRAD1 (BioGRID) [PMID 33961781]; LY86 (BioGRID) [PMID 33961781]; MFAP4 (BioGRID) [PMID 33961781]; MSTN (BioGRID) [PMID 33961781]; NBPF19 (BioGRID) [PMID 32296183]; NCR3 (BioGRID) [PMID 33961781]; NOTCH2NLA (BioGRID) [PMID 32296183]; NOTCH2NLC (IntAct) [PMID 32296183]; OGFOD3 (BioGRID) [PMID 33961781]; PRG2 (BioGRID) [PMID 33961781]; PTCH1 (BioGRID) [PMID 33961781]; SDF2L1 (BioGRID) [PMID 33961781]; SFTPC (BioGRID) [PMID 33961781]; SIRPD (BioGRID) [PMID 33961781]; SLURP1 (BioGRID) [PMID 33961781]; SPRING1 (BioGRID) [PMID 33961781]; SRGN (IntAct) [PMID 11911826]; TMEM106A (BioGRID) [PMID 33961781]; TRIM54 (BioGRID) [PMID 17360532].